GO term: positive regulation of transcription initiation by RNA polymerase II
Species: Sus scrofa
Database: Gene Ontology annotations
Description: Any process that increases the rate, frequency or extent of a process involved in starting transcription from an RNA polymerase II promoter.
Identifier: GO:0060261
Synonyms: positive regulation of transcription initiation from RNA polymerase II promoter
Parent terms: is a positive regulation of transcription by RNA polymerase II; is a regulation of transcription initiation by RNA polymerase II; is a positive regulation of DNA-templated transcription initiation
Regulates: positively regulates transcription initiation at RNA polymerase II promoter
Child terms with annotated genes: positive regulation of RNA polymerase II transcription preinitiation complex assembly (2)
Aspect: biological process
Evidence codes: IBA biological aspect of ancestor; IEA electronic annotation; ISS sequence or structural similarity

Genes annotated directly (5):
- MED1 (mediator complex subunit 1): involved in, ISS; IEA
- MED16 (mediator complex subunit 16): involved in, IBA; IEA
- MED18 (mediator complex subunit 18): involved in, IBA
- MED24 (mediator complex subunit 24): involved in, IBA
- PAXIP1 (PAX interacting protein 1): involved in, IBA; IEA

Genes annotated directly: involved in, IEA (27):
- F1S1P4
- GTF2A1 (general transcription factor IIA subunit 1)
- MED12 (mediator complex subunit 12)
- MED13 (mediator complex subunit 13)
- MED14 (mediator complex subunit 14)
- MED17 (mediator complex subunit 17)
- MED30 (mediator complex subunit 30)
- MED4 (mediator complex subunit 4)
- NFKB1 (nuclear factor kappa B subunit 1)
- NFKBIA (NFKB inhibitor alpha)
- PIAS1 (protein inhibitor of activated STAT 1)
- POU5F1 (POU class 5 homeobox 1)
- SRF (serum response factor)
- SUB1 (SUB1 regulator of transcription)
- TAF10 (TATA-box binding protein associated factor 10)
- TAF11 (TATA-box binding protein associated factor 11)
- TAF12 (TATA-box binding protein associated factor 12)
- TAF13 (TATA-box binding protein associated factor 13)
- TAF2 (TATA-box binding protein associated factor 2)
- TAF3 (TATA-box binding protein associated factor 3)
- TAF4 (TATA-box binding protein associated factor 4)
- TAF4B (TATA-box binding protein associated factor 4b)
- TAF5 (TATA-box binding protein associated factor 5)
- TAF7 (TATA-box binding protein associated factor 7)
- TAF8 (TATA-box binding protein associated factor 8)
- TAF9 (TATA-box binding protein associated factor 9)
- ZNHIT1 (zinc finger HIT-type containing 1)
